COX5B
Drosophila melanogaster, FlyEnrichr library KEGG 2019

Set type: genes taking part in a curated pathway

Genes (11):
COX4L, ATPsynF, ND-B14.7, ATPsynC, ATPsynG, ATPsynD, Cyt-c1, ATPsynE, ATPsynB, UQCR-C2, CG3803
